18318837-TableS2
Homo sapiens, Harmonizome dataset GeneSigDB Published Gene Signatures

Study: PMID:18318837
Link: http://genesigdb.org/genesigdb/signaturedetail.jsp?signatureId=18318837-TableS2
Set type: PubMedID
Association: gene-PubMedID associations by PubMedID of publication reporting gene signature
Measurement: association by data aggregation

Genes (272):
ABHD16B, ACAN, ACOT11, ADAM12, ADAMTS16, ADAMTS20, ADAT3, ADCY4, ADCY7, ADIRF, AGER, AHRR, ALDH1A3, ALDH3B2, AMH, ANKRD18B, ANLN, APOL6, ARHGAP11A, ASPM, ATOH8, AUNIP, AURKA, AURKB, B4GALNT1,
BDKRB1, BDNF, BHLHE23, BICRA, BIRC5, BUB1, BUB1B, C15orf61, C1orf174, C2CD4B, CACNA2D1, CCDC102A, CCNA2, CCNB1, CCNB2, CDC20, CDC25C, CDC45, CDCA2, CDCA5, CDCA8, CDH18, CDK1, CDK15, CDT1,
CEMIP, CENPA, CENPB, CENPE, CENPF, CENPM, CEP55, CHST11, CIP2A, CIT, CKAP2L, CLDN3, CLEC14A, CLMP, CMKLR2, CYGB, DDIAS, DEPDC1, DLEU2, DLGAP5, DLX1, DRP2, DTL, E2F1, E2F7,
EBF4, EMB, EPHA5, ERCC6L, ESCO2, EXO1, EXTL1, EYA2, F2RL2, FBXL14, FCRLB, FGF18, FGF22, FHL2, FLG, FMN2, FOXD1, FOXM1, FZD7, GABRA2, GAPT, GATA2, GFRA4, GH2, GNG8,
GORASP1, GPR35, GPR68, GREM1, GRIK2, GSTT1, GTSE1, HAPLN1, HAS1, HAS2, HHIP, HJURP, HMMR, HMOX1, HOXD1, HRK, HS6ST3, HSPB7, HTR3D, IFNE, IL11, IL21R, IL7R, INHBA, ITGA11,
KAZALD1, KCNK3, KCTD16, KIF11, KIF15, KIF18A, KIF20A, KIF20B, KIF23, KIF2C, KIF4A, KIFC1, KIRREL3, KRTAP1-1, KRTAP1-5, LINC02897, LINGO2, LMNB1, LOXL3, LPXN, LY6K, LYPD6, LYPD6B, MCM10, MEOX2,
MKI67, MMP1, MMP3, MSMB, MSRA, MYBL1, MYF6, MYH2, MYPN, NCAPG, NCAPH, NDC80, NDUFS7, NEIL3, NEK2, NKX1-2, NLGN1, NMU, NPAS1, NPFFR1, NPTX1, NRG1, NRGN, NTM, NUF2,
NUSAP1, OAZ1, OIP5, OR2W3, PANX2, PBK, PCLAF, PDE1C, PENK, PI16, PIMREG, PITX2, PLCB4, PLCD4, PLCL1, PLEKHF1, PLK1, PLK4, PLPP4, POLQ, PRC1, PROCR, PSCA, PTH2, PTN,
PTPRB, PTTG1, PTTG2, RAB27B, RAD54L, RFLNB, RGS4, RNASEH1, RNF182, RRM2, SACK1D, SAMD11, SAMD3, SAPCD2, SCARA3, SCIN, SCRG1, SCUBE3, SEMA7A, SEPTIN12, SERPINB2, SERPINB7, SERTAD4, SGO1, SHCBP1,
SHH, SIGLEC15, SKA3, SLC30A4, SLC36A1, SLC38A5, SLC41A2, SLC7A14, SOX18, SPC24, SPC25, SPOCD1, SRRM4, SSTR1, STC1, STXBP5L, STYK1, TACC3, TBX1, TCF19, TCF7, TEK, TENT5B, TICRR, TK1,
TLX2, TMEM200A, TOP2A, TPX2, TRIM46, TRIM64B, TRIML2, TRIP13, TROAP, TRPC4, TSPOAP1, TTK, UBE2C, UTF1, VAT1L, VWA5B2, WDR62, WDR76, WDR93, ZNF280A, ZNF365, ZNF775
